TBX20
Homo sapiens, miEAA, miRTarBase mature

microRNAs (25):
- hsa-miR-5700
- hsa-miR-655-5p
- hsa-miR-302f
- hsa-miR-582-5p
- hsa-miR-190a-3p
- hsa-miR-3613-3p
- hsa-miR-448
- hsa-miR-665
- hsa-miR-6808-5p
- hsa-miR-5694
- hsa-miR-6893-5p
- hsa-miR-5011-5p
- hsa-miR-940
- hsa-miR-4722-5p
- hsa-miR-6840-3p
- hsa-miR-139-3p
- hsa-miR-4768-3p
- hsa-miR-1827
- hsa-miR-943
- hsa-miR-1277-5p
- hsa-miR-4252
- hsa-miR-4537
- hsa-miR-101-3p
- hsa-miR-219b-3p
- hsa-miR-4728-3p
